Gene set: zinc ion transport (GO:0006829)
Species: Drosophila melanogaster
Database: FlyEnrichr library GO Biological Process GeneRIF Predicted zscore
Set type: genes predicted for the term from their co-expression with genes already linked to it

Genes (58):
- AGO2 (Argonaute 2)
- Akap200 (A kinase anchor protein 200)
- Akt (Akt kinase)
- aop (anterior open)
- Arf1 (ADP ribosylation factor 1)
- blanks (blanks)
- BubR1 (Bub1-related kinase)
- Cdc42 (Cell division cycle 42)
- CG3251 (uncharacterized protein)
- cmet (CENP-meta)
- cnk (connector enhancer of ksr)
- cpa (capping protein alpha)
- cpb (capping protein beta)
- Cul4 (Cullin 4)
- CycY (Cyclin Y)
- dos (daughter of sevenless)
- Dp1 (Dodeca-satellite-binding protein 1)
- drk (downstream of receptor kinase)
- E2f1 (E2F transcription factor 1)
- ena (enabled)
- Ge-1 (Ge-1)
- hep (hemipterous)
- Iswi (Imitation SWI)
- Klp61F (Kinesin-like protein at 61F)
- koi (klaroid)
- loco (locomotion defects)
- Map205 (Microtubule-associated protein 205)
- Moe (Moesin)
- mst (misato)
- ncd (non-claret disjunctional)
- Nsun2 (NOP2-Sun domain family, member 2)
- Nup154 (Nucleoporin 154kD)
- Nup214 (Nucleoporin 214kD)
- Pak3 (Pak3)
- Pat1 (Protein interacting with APP tail-1)
- pav (pavarotti)
- pds5 (precocious dissociation of sisters 5)
- Pi3K92E (Phosphatidylinositol 3-kinase 92E)
- Pngl (PNGase-like)
- Rab11 (Rab11)
- Rab35 (Rab35)
- Rala (Ras-like protein A)
- RhoGAP18B (Rho GTPase activating protein at 18B)
- Rip11 (Rab11 interacting protein)
- RNaseZ (Ribonuclease Z)
- scny (scrawny)
- scra (scraps)
- sktl (skittles)
- SMC1 (Structural maintenance of chromosomes 1)
- Spc105R (Spc105-related)
- sqd (squid)
- step (steppke)
- sti (sticky)
- Strica (Ser/Thr-rich caspase)
- Sym (Symplekin)
- Vang (Van Gogh)
- vimar (visceral mesodermal armadillo-repeats)
- zfh1 (Zn finger homeodomain 1)
